# spliceosomal complex disassembly

Organism: Bos taurus
Source: Gene Ontology annotations
Aspect: biological process
Evidence codes: IBA biological aspect of ancestor; IEA electronic annotation; ISS sequence or structural similarity

Disassembly of a spliceosomal complex with the ATP-dependent release of the product RNAs, one of which is composed of the joined exons. In cis splicing, the other product is the excised sequence, often a single intron, in a lariat structure.

Genes annotated directly (2):
- DNAJC17 (DnaJ heat shock protein family (Hsp40) member C17): involved in, IBA
- TFIP11 (tuftelin interacting protein 11): involved in, IEA; IBA; ISS

Identifier: GO:0000390
Synonyms: spliceosome complex disassembly
Parent terms: is a protein-RNA complex disassembly; part of mRNA splicing, via spliceosome
